Organism: Homo sapiens
Source: DisGeNET, all sources
Class: Disease or Syndrome

Score below 0.1, mostly text-mined (38):
GADD45G, CRIPTOP6, LINC01672, ARSA, BGLAP, CAMP, CDK1, CLN3, CNA1, CPOX, CTSB, CTSD, CTSK, CYP2C19, DECR1, EPHB2, GLRX, LYZ, MT-CO1, MT-CO2, ABCB1, MAPK1, SPP1, MROS, ASIC3,
EBP, SACM1L, CATSPERZ, FGF21, TBX22, CHPT1, HAMP, DHDDS, UBXN11, VMA21, EFCAB9, PSS, LOC102723971

Disease: Alkalemia
UMLS: C0221106
